positive regulation of gastro-intestinal system smooth muscle contraction
Bos taurus, Gene Ontology annotations

Any process that activates or increases the frequency, rate or extent of gastro-intestinal system smooth muscle contraction.

Identifier: GO:1904306
Synonyms: up regulation of gastro-intestinal system smooth muscle contraction; up-regulation of gastro-intestinal system smooth muscle contraction; upregulation of gastro-intestinal system smooth muscle contraction
Parent terms: is a positive regulation of smooth muscle contraction; is a regulation of gastro-intestinal system smooth muscle contraction
Regulates: positively regulates gastro-intestinal system smooth muscle contraction
Aspect: biological process
Evidence codes: IBA biological aspect of ancestor; IEA electronic annotation; ISS sequence or structural similarity

Genes annotated directly (1):
- SPX (spexin hormone): involved in, IEA; IBA; ISS (occurs in stomach) PMID:17284679
